GO term: axo-dendritic protein transport
Species: Gallus gallus
Database: Gene Ontology annotations
Description: The directed movement of proteins along microtubules in neuron projections.
Identifier: GO:0099640
Parent terms: is a axo-dendritic transport; is a protein transport along microtubule
Child terms with annotated genes: anterograde axonal protein transport (4); retrograde axonal protein transport (2)
Aspect: biological process
Evidence codes: IEA electronic annotation

Genes annotated directly (1):
- BLOC1S6 (biogenesis of lysosomal organelles complex 1 subunit 6): involved in, IEA

Further genes annotated to more specific terms (4):
HSPB1, MAP1A, NETO1, DLG2
